Organism: Gallus gallus
Source: Gene Ontology annotations
Aspect: biological process
Evidence codes: IEA electronic annotation

Genes annotated directly (1):
- BMP4 (bone morphogenetic protein 4): involved in, IEA

GO term: negative regulation of metanephric comma-shaped body morphogenesis
Any process that stops, prevents, or reduces the frequency, rate or extent of metanephric comma-shaped body morphogenesis.
Identifier: GO:2000007
Parent terms: is a negative regulation of developmental process; is a regulation of metanephric comma-shaped body morphogenesis
Regulates: negatively regulates metanephric comma-shaped body morphogenesis
